PFOCR Pathways 2023
Organism: Homo sapiens
Source: Enrichr
Each entry lists genes read from a pathway figure of a published paper.

## PMC3390194 F1
Genes: EGF, PTEN, TGFA, MTOR, EGFR

## PMC5220431 F2
Genes: BOC, SMO, SUFU, GLI2, GLI3

## PMC5220431 F4
Genes: HHAT, PRKCI, SOX2, SMO, GLI2, GRPR

## PMC7072717 F1
Genes: STIM1, TRPC4, PLP2, TRPC1, ORAI1

## PMC5225500 F1
Genes: SLC7A5, GOT2, GPT2, MYC, SLC1A5, GLS, MTOR

## PMC5226473 F1
Genes: CDK6, RHEB, CDK4, TSC2, MTOR, EGFR

## PMC3638038 F1
Genes: CD86, CD4, APC, CD83, CD80, CD28, CTLA4, FOXP3

## PMC6678715 F3
Genes: GAB1, CRK, FRS2, GRB2, DOCK1

## PMC523267 F2
Genes: PAK1, PAK4, PAK3, PAK6, VASP, PAK5

## PMC5233421 F6
Genes: SERPINE1, SERPINE2, PECAM1, VCAM1, ICAM1

## PMC5233495 F1
Genes: LATS2, LATS1, MST1, NF2, SAV1

## PMC5234130 F4
Genes: MVK, TRO, ME2, KLHL27, MVD

## PMC5772977 F1
Genes: SMAD3, SMAD2, SMAD5, SMAD4, SMAD1, SMAD7, SMAD6

## PMC5239434 F1
Genes: IDH1, ALDH1L2, ALDH1L1, PRX, IDH2, MTHFD1L, ME1

## PMC5239436 F1
Genes: RIPK3, TRADD, BAX, FADD, TRAF2, MLKL, RIPK1

## PMC5239457 F7
Genes: LATS2, LATS1, TAFAZZIN, MST1, WWP1, ATF4, FOXO1

## PMC3871865 F1
Genes: CASP8, CASP9, APAF1, NLRP3, CASP3, FADD, IL18, BID

## PMC5240660 F9
Genes: PTHLH, PHOSPHO1, PTH, ENTPD5, PTH2, FGF23, PHEX, CS

## PMC5241319 F2
Genes: C5, C5AR1, CTSL, NLRP3, CD28, TCN1, CD46, MTOR

## PMC5422478 F4
Genes: CD40, IRS1, IGF1, TNF, MTOR, IGF1R, TSHR

## PMC524242 F1
Genes: APC, CD83, CD80, CCR7, CCR5

## PMC524243 F1
Genes: IGFBP1, SYP, GRB2, PDK1, PDK2

## PMC6348814 F2
Genes: SMAD3, SMAD2, SMAD4, ALDH1A1, RARB, RARA, SIRT2

## PMC5243144 F4
Genes: IDH1, PC, PCX, IDH2, FAS, ME1, GLS

## PMC4040939 F2
Genes: WNT3A, LRP6, LRP5, LRP4, WNT1, DKK1

## PMC4125008 F1
Genes: POLB, FEN1, RAD51, MGMT, PARP1, XPA, MSH2

## PMC5247290 F3
Genes: SMAD3, SMAD2, SMAD5, SMAD4, SMAD1, RUNX2

## PMC5248531 F2
Genes: XPO5, MYC, DICER1, DROSHA, DGCR8, RAN, TARBP2

## PMC4805534 SF7 2
Genes: ELF2, GSK3B, PTEN, TSC2, TSC1, PDK1

## PMC5250669 F7
Genes: XBP1, EDEM2, ATF6, ABCD1, HERPUD1, ATF4

## PMC5253284 F2
Genes: STAT3, HGF, PTEN, MET, MTOR, EGFR

## PMC7544055 F5
Genes: TLR2, TLR5, NLK, TLR4, RELB

## PMC5255577 SF7
Genes: DUOX2, MYD88, IL10, GAS6, NOX1, FOXP3

## PMC4706649 F2
Genes: CASP8, CASP9, FAS, BCL2, BAX, CASP3, FADD, BID

## PMC5257030 F8
Genes: ATG3, APAF1, BCL2, BAX, DNAJB9, ATG7, ATG14, ATG13

## PMC5258846 F1
Genes: SMO, SUFU, GLI2, KIF7, GLI3

## PMC7956893 F1
Genes: GSK3B, IL6, STAT3, FAS, BAX, PPL

## PMC5260050 F2
Genes: MYD88, IRF1, JUN, STAT1, TRAF6, IRAK1

## PMC5260495 F8
Genes: IL6, STAT3, CD9, GSC, IL6R, BMX

## PMC5260500 F3
Genes: IK, TRADD, TNF, TRAF2, DAB2IP

